Naive CD4 T cell, Bone marrow
Homo sapiens, CellMarker 2.0

Papers: Dysregulated hematopoiesis in bone marrow marks severe COVID-59. Cell discovery 2021 (PMID 34349096)
Tissue: Bone marrow
Condition: normal

Marker genes (2):
- LTB (lymphotoxin beta): experiment (PMID 34349096)
- CD4 (CD4 molecule): experiment (PMID 34349096)
